# Heterotaxy, Visceral, 3, Autosomal

Organism: Homo sapiens
Source: DisGeNET, all sources
Class: Disease or Syndrome

Score 0.1 to 0.3 (29):
- ACVR2B (activin A receptor type 2B)
- AP1B1 (adaptor related protein complex 1 subunit beta 1)
- DNAH5 (dynein axonemal heavy chain 5)
- MEGF8 (multiple EGF like domains 8)
- PCSK5 (proprotein convertase subtilisin/kexin type 5)
- RFX3 (regulatory factor X3)
- ZIC3 (Zic family zinc finger 3)
- DNAH11 (dynein axonemal heavy chain 11)
- FOXH1 (forkhead box H1)
- SLIT2 (slit guidance ligand 2)
- DNAI1 (dynein axonemal intermediate chain 1)
- ODAD2 (outer dynein arm docking complex subunit 2)
- CFC1 (cryptic, EGF-CFC family member 1)
- CC2D2A (coiled-coil and C2 domain containing 2A)
- CPLANE2 (ciliogenesis and planar polarity effector complex subunit 2)
- BICC1 (BicC family RNA binding protein 1)
- IFT74 (intraflagellar transport 74)
- CEP290 (centrosomal protein 290)
- TMEM67 (transmembrane protein 67)
- DRC1 (dynein regulatory complex subunit 1)
- MMP21 (matrix metallopeptidase 21)
- CIROZ (ciliated left-right organizer protein containing ZP-N domains)
- ANKS6 (ankyrin repeat and sterile alpha motif domain containing 6)
- TBC1D32 (TBC1 domain family member 32)
- WDR62 (WD repeat domain 62)
- DEMA1 (DPM1 ER membrane anchor 1)
- CCDC39 (coiled-coil domain 39 molecular ruler complex subunit)
- DNAAF3 (dynein axonemal assembly factor 3)
- CFC1B (cryptic, EGF-CFC family member 1B)

UMLS: C1853444
